Pentazocine Action Pathway
Mus musculus, SMPDB, Enrichment Map gene sets

Identifier: SMP0000686
Note: members projected from human orthologs

Genes (25):
Adra1a, Atp1a1, Atp1a2, Atp1a3, Atp1b1, Atp1b2, Atp1b3, Cacna1a, Cacna2d2, Cacnb1, Chrna4, Chrnb2, Drd1, Grin1, Grin2a, Htr1a, Kcnd2, Oprm1, Pcsk2, Pomc, Scn10a, Scn1b, Slc6a2, Slc6a3, Slc6a4
